Set: PMC5992702-12885 2018 4567 MOESM1 ESM.docx-0-EPHA2 EPHA2
Species: Homo sapiens
Database: Enrichr library Rummagene kinases
Study: PMC5992702
Set type: gene sets mined from supplementary tables of open-access papers
Resource: https://rummagene.com/

Genes (393):
ABCG1, ABL1, ABTB2, ADAM2, ADGRL2, AGO3, AKT1, AKT2, AKT3, ALAS2, ALK, ALKBH6, ALS2CL, ANKS1B, APAF1, APC, APOB, AR, ARAF, ARFGEF2, ARHGAP35, ARHGEF6, ARID1A, ARID1B, ARID2,
ARID5B, ASPH, ASXL1, ATM, ATN1, ATR, ATRX, AURKA, B2M, BAP1, BAZ2B, BCL11A, BCL9, BICDL1, BIRC6, BLTP2, BMPR2, BNC2, BPTF, BRAF, BRCA1, BRCA2, BUB1B, BUB1B-PAK6, C1S,
CA4, CASP8, CATSPER1, CCAR1, CCDC40, CCND1, CCND2, CCND3, CCNE1, CCNH, CDH1, CDK12, CDK4, CDK6, CDKN1A, CDKN1B, CDKN2A, CDKN2B, CEBPA, CELF2, CHD1, CHD4, CHD9, CIITA, CIT,
CKAP5, CLIP3, CLVS1, COL6A2, CPB2, CREBBP, CRKL, CSDE1, CSH1, CSH2, CSHL1, CSMD3, CSNK2A1, CSNK2A3, CTCF, CTNNB1, CUL1, CUL3, CYLD, DAGLA, DDR2, DDX3X, DICER1, DLST, DNMT3A,
DSP, DTX3L, DYNC2I2, EFCAB5, EGFR, ELF1, ELF4, ENO2, ENPP1, EP300, EPHA3, EPHB3, ERBB2, ERBB3, ERBB4, ERCC2, ERRFI1, ESR1, ETFRF1, EZH2, F5, FAT1, FAT2, FBLN5, FBXW7,
FGFR1, FGFR2, FGFR3, FIP1L1, FLACC1, FLCN, FLT3, FN1, FNDC1, FNDC3A, FOXP1, FUBP1, GAA, GAB2, GAB4, GALNT6, GCOM1, GEMIN4, GH1, GH2, GNA11, GNAQ, GNAS, GNB2, GNL3,
HCFC1, HERC2, HMGCR, HRAS, IDH1, IDH2, IFRD2, IGF1R, IKBIP, IPO7, IQGAP1, IQSEC3, IREB2, IRF6, ITGAL, ITGB6, JAK2, JAK3, JMJD7-PLA2G4B, KALRN, KCNIP4, KCNK16, KCNT2, KCTD21, KDM5C,
KDM6A, KDR, KIT, KMT2A, KMT2D, KPRP, KRAS, LAMA2, LCMT2, LGI1, LINGO2, LSMEM2, MAN2C1, MAP2K1, MAP2K2, MAP2K4, MAP3K1, MAP3K12, MAP4K3, MAPDA, MAPK1, MAPK3, MBTPS1, MC3R, MCL1,
MDM2, MDM4, MED12, MEF2C, MEN1, MET, MGMT, MICAL2, MIMS2, MITF, MKRN2, MLH1, MPL, MSH2, MSH6, MSR1, MUC5B, MYD88, MYH9, MYO1C, MYZAP, N4BP2L1, NAA10, NALCN, NCF2,
NCKAP1, NCOR1, NCR1, NET1, NF1, NF2, NFATC1, NFE2L2, NFKBIA, NKX2-1, NLGN3, NLRP12, NOP2, NOTCH1, NOTCH2, NOTCH3, NOX4, NPM1, NRAS, NRXN3, NSD1, NSD2, NTHL1, OCRL, OLFML2B,
OR5L1, OR5L2, OR9A4, PABPC1, PABPC3, PACRGL, PAK6, PARP10, PARP9, PAX5, PBRM1, PCDH18, PCDHA11, PCDHA13, PCDHA2, PCDHA9, PCDHGA12, PCDHGA8, PCDHGB8P, PDE12, PDGFRA, PER2, PEX2, PGAP3, PIK3CA,
PIK3CB, PIK3R1, PIM1, PKD1, PKHD1L1, PLA2G4B, PLCB4, PLD2, PLG, PLXNB3, POLI, POLR2M, PPP1R16B, PPP2R1A, PRKAG1, PRPF8, PSIP1, PTCH1, PTEN, PTPN14, QSER1, RAB35, RAC1, RAF1, RALGAPA2,
RARA, RASA1, RASGRP1, RB1, RENBP, RET, RHEB, RHOA, RILP, RIPK4, RNF43, RPS6KL1, RSPO2, SCN1A, SDCCAG8, SELP, SFMBT2, SH2D3C, SIN3A, SLC4A1AP, SLIT2, SLX4, SMAD2, SMAD3, SMAD4,
SMARCA4, SMARCB1, SMC1A, SMG1, SMG7, SMO, SNAPC3, SPTA1, SPTAN1, SPTBN1, SRPK3, SSH2, STK11, SUPT4H1, SYK, SYNCRIP, TAF8, TAOK2, TARBP2, TBC1D16, TBCD, TBL1XR1, TC2N, TENM2, TET2,
TFDP1, TFDP3, TGFBR1, TGFBR2, THSD7B, TJP2, TLCD3A, TM7SF3, TMEM176A, TMEM176B, TOR2A, TP53, TRA2B, TRAF3, TRIO, TRIP10, TSC1, TSC2, TSKU, TSPAN31, UGT2B10, UGT2B11, UGT2B15, UGT2B17, UGT2B28,
UGT2B4, UGT2B7, UNC5D, UROC1, USP35, VHL, WIPF1, WRAP53, WT1, XPO1, XRN1, ZBED6, ZC3H11A, ZC3H11B, ZC3H13, ZNF750, ZNRF3, ZNRF4
